positive regulation of cholesterol efflux
Homo sapiens, miEAA, miRPathDB GO Biological process mature

microRNAs (3):
hsa-miR-1249-3p, hsa-miR-126-3p, hsa-miR-199a-5p
